PMC10603888__F10
Homo sapiens, Harmonizome dataset PFOCR Pathway Figure Associations 2024

Signal path analysis: (A) thyroid hormone synthesis (Calcium ions within the cell are transported outside the cell via the transmembrane, as indicated by the red boxes (Pathway Figure Optical Character Recognition, )

Study: PMC10603888
Link: https://pfocr.wikipathways.org/figures/PMC10603888__F10.html
Set type: pathway
Association: protein-pathway associations extracted from figures in published literature
Measurement: association by literature curation

Genes (9):
TG, GSR, DUOX2, TTR, TH, TTF2, TPO, DAO, TSHR
